mitophagy
Homo sapiens, miEAA, miRPathDB GO Biological process mature

microRNAs (3):
hsa-miR-17-5p, hsa-miR-34a-5p, hsa-miR-9-3p
